Gene list: 20630075-AF-2
Species: Homo sapiens
Database: Harmonizome dataset GeneSigDB Published Gene Signatures
Study: PMID:20630075
Link: http://genesigdb.org/genesigdb/signaturedetail.jsp?signatureId=20630075-AF-2
Set type: PubMedID
Association: gene-PubMedID associations by PubMedID of publication reporting gene signature
Measurement: association by data aggregation

Genes (284):
NCAPG, XAF1, ARHGAP11A, THG1L, SKA1, ASNS, CDKN3, MECR, PTPN2, RPL7L1, CENPE, CCP110, MED1, HASPIN, SYCE2, RCC2, ERCC6L, ATAD1, PBK, TMEM87A, PPAT, FANCM, DDX46, NUBP1, MMS22L,
PHC2, RPS13, ORC1, LTN1, CDCA8, HAUS3, MCM5, SPC25, BUB1, RBX1, POLE, CKS2, KIFC1, KNSTRN, HSPA14, CENPA, CEP57, TCF19, CLSPN, FRK, FEN1, INIP, BRCA1, SGO1, ITPA,
DSN1, DNAJC16, TPBG, ZFAND4, RBP1, MIS18A, PSIP1, ASF1B, DONSON, FSCN1, PDE7A, E2F7, SPATS2, CDC7, LRR1, DPH1, NSD1, NUDCD2, CDC20, CBLL1, PMEPA1, RFC1, CEP192, TEDC1, PAXIP1,
RFC2, EXOG, MCM10, CDCA3, RICTOR, GMEB2, LRP8, GEMIN6, ORC2, NCEH1, SPOPL, LPIN2, ZFP91, TYMS, CCNB2, TOP2A, VEGFA, SKP2, MAD2L1, NCAPH, SPP1, KNTC1, WBP11, RAD54L, SNRPA1,
TINF2, SUPT16H, TIMELESS, SRSF11, KNL1, DIS3, CENPL, PLK1, CDC45, NCAPD3, CHAF1B, EIF3C, SPDL1, CEP55, HMBS, ATAD5, TOMM70, TBP, TRUB2, SUZ12, ENO1, SMC2, MYO1B, NOC4L, MTAP,
RBL1, ELP1, KIF22, CTPS1, RASSF1, ERO1A, IMPA1, POLR3K, ATAD2, PRC1, TMEM209, MASTL, INTS2, CENPH, CENPU, MIR25, NUSAP1, RAN, POLR1E, BUB1B, UBE2T, UBE2C, CDT1, GSTCD, SNORA72,
SDAD1, CHSY1, TES, ATAD3A, MTFR2, AURKB, CKS1B, SPAG5, CIP2A, TEX10, SNX6, CCNF, DDIAS, CCNB1, JADE3, SKA3, ISG20L2, GMNN, TYW5, HSP90AA1, MTHFD1L, SKIL, PRKAB1, METAP1, KIF4A,
PUS7L, LMNB1, OTUB1, RAD18, SLC4A7, POLD3, FOXM1, RCC1, ZWILCH, DNAAF2, PIGN, FBLIM1, SNORD78, MTPN, VCPKMT, CENPN, MCM2, CENPQ, SGO2, MTMR2, HELQ, CCNA2, KIF11, NUDT21, BRCA2,
CDC6, KIF18A, CHEK1, UBE2I, RFC3, DEPDC1, AURKA, NDC80, RRM1, PLK4, TK1, ETS1, GMPS, SMARCC1, RACGAP1, CIAPIN1, CASP3, MCM4, TRIP13, DBF4, CDK1, BLOC1S2, SNORD28, KIF18B, TTC14,
PHF20, GNL2, TOPBP1, GSS, BIRC5, ACTL6A, RNPC3, SLC20A1, FIGNL1, AKAP8, RAD51, TCF12, G2E3, DSCC1, RSAD1, TAF1D, SELENOH, KIF2C, TEX30, ZNF43, HMMR, ECT2, RBM39, ATRX, NUP155,
MCM3, CKAP2, CENPW, TRPM7, DPH6, SYNCRIP, HELLS, SUV39H2, HAUS6, TPX2, ALKBH1, KPNA2, NUP35, DBR1, CDCA2, TACC3, BLTP2, INCENP, TIPIN, MIS18BP1, BLM, CENPI, NFX1, GNB1, TRAIP,
TFG, NDC1, SBNO1, ADAT2, KIF20B, ESCO2, TFDP2, RTEL1, PGAM1
